Transcription factor: LCOR (ligand dependent nuclear receptor corepressor)
Species: Homo sapiens
Database: ChEA3, GTEx co-expression library
Content: the 300 genes whose expression follows the factor's most closely across GTEx samples

Co-expressed genes (300):
DENND1B, GALNT7, CD2AP, MARVELD3, AKAP9, CCNT2, MED23, ZNF33A, SLC67A2, ZNF587, ABHD3, MGAT4A, UBR2, ABHD18, BCL2L15, PKN2, ANKRD49, CLDN7, TMC4, PTAR1, AP4B1-AS1, TRMT13, GALNT3, UGT2A3, ARHGEF16,
ST14, MGAM2, SMPDL3B, CCDC186, PRP4K, PLS1, EPCAM, LLGL2, P2RX4, CNNM4, SLC35A3, PRPF38B, DNASE1, SLC39A5, NAA16, KHNYN, TTC17, FAM3B, ZNF808, COG3, MBOAT1, PRSS16, MYSM1, PRR15L, SLC35D2,
RBM47, NCBP3, C2orf68, KIN, BIRC2, FAR1, HNF4G, KRTCAP3, CGN, TYW5, PRR14L, INO80D, RASEF, RAB11FIP1, KLHL28, ARL2, ATM, MIER3, ELF3-AS1, ZNF780A, HECTD3, ZNF33B, RBAK, RC3H1, ANKHD1,
ZNF655, ILDR1, SMIM31, EDEM3, TMEM45B, ZZEF1, YIPF4, VIL1, ERI3, NUTF2, PGCKA1, CASP6, N4BP2, SLC3A1, GUCY2C, ZNF678, SEL1L3, TMEM161B, CLUHP3, ENTPD8, ZNF468, SLC37A1, MARCHF6, ZC3H11A, SMC5,
VSIG10, ABO, CES2, B3GALT5, TJP3, MISP, GALNT12, RBM33, OGT, TRABD, BICDL2, TRIM52, ZBED4, CNNM3, NR5A2, CLDN3, CASP7, MYO7B, DQX1, GALNT4, STX19, ANKRD40CL, DSG2, NUDT16L2P, GPR35,
ZNF3, HABP4, ANPEP, LHX4, CDH1, MYO5C, NMRK1, EPS8L3, KMT5B, HHLA2, AOC1, COMTD1, NFATC2IP, TRPM5, DYNLRB1, UBE4A, MTRF1, SLC44A3, BTNL3, NEDD8, PDCD4, GPR160, DPEP1, LNX2, PGBD2,
SLC17A4, UBXN4, ZNF600, ZNF700, CALML4, MNX1-AS2, B4GALT4, TPRN, MUC13, CHTOP, CDH17, ZNF207, HEPACAM2, MAP3K21, SLC35G1, CFTR, MYO1A, SEMA4G, CLRN3, PIKFYVE, OFD1, TDP2, TMEM253, TIAL1, ELF3,
ATP6V1E1, TUBAL3, BTNL8, LSR, ATXN7, PHIP, PARP4, HSD17B11, MIA2, SLC36A1, CENPC, ZNF417, GDAP2, ARL2BP, LRRC19, ZNF776, ZNF852, KRT8, SLC35B3, BAIAP2L2, CDHR5, CAMK1, UGT1A10, RNF186, ANKS4B,
MNX1, SDHAP1, ISX, DIP2A, LYRM4, ACSL5, HKDC1, SLC10A7, C1orf210, RTL8C, TSPAN8, RRAGA, MDM4, WIZ, TMIGD1, DICER1, PROSER1, FUT3, SULT1B1, TMEM51-AS1, BRK1, HAUS3, SEPSECS, GUCA2A, PPIL2,
TP53INP1, MCM3AP-AS1, ZNF182, MOB3C, TM9SF2, ALDH18A1, AMN, ATOH1, CCDC85B, GOLPH3L, RASA2, HDGFL3, CORO2A, DNMT3A, INTS8, FSAF1, XRN1, SNRNP48, GPA33, CMTR2, CCDC92, PRSS8, NHERF4, USP3, TIMCC,
SMIM22, AQP8, SACK1E, ZNF397, TEP1, NFE2L3, CHCHD6, GCNT3, BAZ2B, ATP6V1F, XPNPEP1, EPB41L4B, MFSD8, MGAT4B, BRWD3, BCLAF3, LGR4, CEPT1, ZNF782, BAD, DRAP1, SCYL3, MUC2, PSMC5, MARVELD2,
TIA1, SF3B1, ALG6, CHST5, HELZ, IFNLR1, TMEM131, TP53I3, PSMC3, DDA1, ANKZF1, MSL2, TMEM260, AGAP5, CNKSR1, PRR15, FCSK, ZNF562, MKNK1, CDK13, CANT1, AP4B1, SPG11, GPBP1L1, LINC02000
